Gene list: DOCK2 deficiency ORPHA:447737
Species: Homo sapiens
Database: Enrichr library Orphanet Augmented 2021
Set type: genes associated with a disease
Resource: http://www.orphadata.org/

Genes (101):
- ABI3 (ABI family member 3)
- ACAP1 (ArfGAP with coiled-coil, ankyrin repeat and PH domains 1)
- AIF1 (allograft inflammatory factor 1)
- ALOX5AP (arachidonate 5-lipoxygenase activating protein)
- AOAH (acyloxyacyl hydrolase)
- APBB1IP (amyloid beta precursor protein binding family B member 1 interacting protein)
- ARHGAP15 (Rho GTPase activating protein 15)
- ARHGAP25 (Rho GTPase activating protein 25)
- ARHGAP30 (Rho GTPase activating protein 30)
- ARHGAP9 (Rho GTPase activating protein 9)
- ARHGDIB (Rho GDP dissociation inhibitor beta)
- BIN2 (bridging integrator 2)
- BTK (Bruton tyrosine kinase)
- C11orf21 (chromosome 11 open reading frame 21)
- CD244 (CD244 molecule)
- CD300A (CD300a molecule)
- CD37 (CD37 molecule)
- CD48 (CD48 molecule)
- CD52 (CD52 molecule)
- CD53 (CD53 molecule)
- CD84 (CD84 molecule)
- CEACAM21 (CEA cell adhesion molecule 21)
- CORO1A (coronin 1A)
- CSF2RB (colony stimulating factor 2 receptor subunit beta)
- CTSS (cathepsin S)
- CYTH4 (cytohesin 4)
- CYTIP (cytohesin 1 interacting protein)
- DOCK2 (dedicator of cytokinesis 2)
- DOCK8 (dedicator of cytokinesis 8)
- DOK2 (docking protein 2)
- EVI2A (ecotropic viral integration site 2A)
- EVI2B (ecotropic viral integration site 2B)
- FERMT3 (FERM domain containing kindlin 3)
- FGR (FGR proto-oncogene, Src family tyrosine kinase)
- FLI1 (Fli-1 proto-oncogene, ETS transcription factor)
- FMNL1 (formin like 1)
- FYB1 (FYN binding protein 1)
- GAB3 (GRB2 associated binding protein 3)
- GMFG (glia maturation factor gamma)
- GPR183 (G protein-coupled receptor 183)
- GPR65 (G protein-coupled receptor 65)
- GPSM3 (G protein signaling modulator 3)
- GVINP1 (GTPase, very large interferon inducible pseudogene 1)
- HCLS1 (hematopoietic cell-specific Lyn substrate 1)
- HCST (hematopoietic cell signal transducer)
- HVCN1 (hydrogen voltage gated channel 1)
- IKZF1 (IKAROS family zinc finger 1)
- IL10RA (interleukin 10 receptor subunit alpha)
- IL16 (interleukin 16)
- IL2RG (interleukin 2 receptor subunit gamma)
- IRAG2 (inositol 1,4,5-triphosphate receptor associated 2)
- ITGAL (integrin subunit alpha L)
- ITGB2 (integrin subunit beta 2)
- JAML (junction adhesion molecule like)
- KLHL6 (kelch like family member 6)
- LAIR1 (leukocyte associated immunoglobulin like receptor 1)
- LAPTM5 (lysosomal protein transmembrane 5)
- LCP1 (lymphocyte cytosolic protein 1)
- LCP2 (lymphocyte cytosolic protein 2)
- LSP1 (lymphocyte specific protein 1)
- LY86 (lymphocyte antigen 86)
- MYO1F (myosin IF)
- MYO1G (myosin IG)
- NCF1 (neutrophil cytosolic factor 1)
- NCF1B (neutrophil cytosolic factor 1B (pseudogene))
- NCF1C (neutrophil cytosolic factor 1C (pseudogene))
- NCF4 (neutrophil cytosolic factor 4)
- NCKAP1L (NCK associated protein 1 like)
- NRROS (negative regulator of reactive oxygen species)
- P2RY8 (P2Y receptor family member 8)
- PARVG (parvin gamma)
- PIK3CG (phosphatidylinositol-4,5-bisphosphate 3-kinase catalytic subunit gamma)
- PIK3R5 (phosphoinositide-3-kinase regulatory subunit 5)
- PIK3R6 (phosphoinositide-3-kinase regulatory subunit 6)
- PLCB2 (phospholipase C beta 2)
- PLEK (pleckstrin)
- PSTPIP1 (proline-serine-threonine phosphatase interacting protein 1)
- PTPN22 (protein tyrosine phosphatase non-receptor type 22)
- PTPN7 (protein tyrosine phosphatase non-receptor type 7)
- PTPRC (protein tyrosine phosphatase receptor type C)
- RASAL3 (RAS protein activator like 3)
- RCSD1 (RCSD domain containing 1)
- SAMSN1 (SAM domain, SH3 domain and nuclear localization signals 1)
- SASH3 (SAM and SH3 domain containing 3)
- SELPLG (selectin P ligand)
- SLA (Src like adaptor)
- SLAMF1 (signaling lymphocytic activation molecule family member 1)
- SLAMF6 (SLAM family member 6)
- SNX20 (sorting nexin 20)
- SP140 (SP140 nuclear body protein)
- SPI1 (Spi-1 proto-oncogene)
- SPN (sialophorin)
- SRGN (serglycin)
- TAGAP (T cell activation RhoGTPase activating protein)
- TASL (TLR adaptor interacting with endolysosomal SLC15A4)
- TIPE2 (TNF alpha induced protein 8 like 2)
- TNFRSF1B (TNF receptor superfamily member 1B)
- TRAF3IP3 (TRAF3 interacting protein 3)
- WAS (WASP actin nucleation promoting factor)
- WDFY4 (WDFY family member 4)
- WIPF1 (WAS/WASL interacting protein family member 1)
